Organism: Mus musculus
Source: Mouse Genome Informatics, Mammalian Phenotype annotations of single-gene genotypes
Further genes annotated only to more specific terms: 870

Genes whose perturbation gives this phenotype (12):
- Map3k4 (mitogen-activated protein kinase kinase kinase 4): Map3k4<byg>/Map3k4<byg> PMID:19753101
- Pbx1 (pre B cell leukemia homeobox 1): Pbx1<em1Dunw>/Pbx1<em1Dunw> PMID:31625560
- Sry (sex determining region of Chr Y): X/Sry<POS> PMID:7089579; X/Sry<CB> PMID:7089579
- Nr5a1 (nuclear receptor subfamily 5, group A, member 1): Nr5a1<tm1Enl>/Nr5a1<tm1Enl> PMID:8563022; Nr5a1<tm1Jmi>/Nr5a1<tm1Jmi> PMID:7479914; Nr5a1<tm1Klp>/Nr5a1<tm1Klp> PMID:8187173
- Sox9 (SRY (sex determining region Y)-box 9): Sox9<tm2.1Crm>/Sox9<tm2.1Crm> PMID:15056615
- Cbx2 (chromobox 2): Cbx2<tm1Ykf>/Cbx2<tm1Ykf> PMID:9641679
- Gata4 (GATA binding protein 4): Gata4<tm1Sho>/Gata4<tm1Sho> PMID:12223418
- Fgf9 (fibroblast growth factor 9): Fgf9<tm1Dor>/Fgf9<tm1Dor> PMID:11290325
- Nr0b1 (nuclear receptor subfamily 0, group B, member 1): Nr0b1<tm1Lja>/Y PMID:15944188
- Emx2 (empty spiracles homeobox 2): Emx2<tm1Sia>/Emx2<tm1Sia> PMID:9165114
- Lhx9 (LIM homeobox protein 9): Lhx9<tm1Lmgd>/Lhx9<tm1Lmgd> PMID:10706291
- Cyp19a1 (cytochrome P450, family 19, subfamily a, polypeptide 1): Cyp19a1<tm1Esi>/Cyp19a1<tm1Esi> PMID:12205030

Phenotype: abnormal primary sex determination
aberrant gonadal development resulting in either abnormal or absent gonads or the development of gonads inconsistent with the chromosomal sex
Identifier: MP:0002211
Synonyms: abnormal gonad development
Parent terms: is a abnormal sex determination
Child terms with annotated genes: small gonad (867); true hermaphroditism (5); streak gonad (1); primary sex reversal (12); ovotestis (5); agonadal (17)
